Pathway: NADPH regeneration
Species: Rattus norvegicus
Database: Reactome, Enrichment Map gene sets
Identifier: R-RNO-389542.1
Note: members projected from human orthologs

Genes (2):
Aco1, Idh1
